GO term: regulation of glucosylceramide biosynthetic process
Species: Rattus norvegicus
Database: Gene Ontology annotations
Description: Any process that modulates the frequency, rate or extent of the chemical reactions and pathways resulting in the formation of glucosylceramide.
Identifier: GO:0046317
Synonyms: regulation of glucosylceramide anabolism; regulation of glucosylceramide biosynthesis; regulation of glucosylceramide formation; regulation of glucosylceramide synthesis
Parent terms: is a regulation of ceramide biosynthetic process
Regulates: regulates glucosylceramide biosynthetic process
Aspect: biological process
Evidence codes: IEA electronic annotation; ISO sequence orthology

Genes annotated directly (2):
- Gltp (glycolipid transfer protein): involved in, IEA; ISO
- Sgms1 (sphingomyelin synthase 1): involved in, ISO
